Organism: Homo sapiens
Source: Harmonizome dataset Pathway Commons Protein-Protein Interactions
Set type: interacting protein
Association: protein-protein associations from low-throughput or high-throughput protein-protein interaction data
Measurement: association by data aggregation

Genes (48):
CALU, CASP6, CASP8, CBS, CTPS2, DNAJB11, DNAJC10, FUS, GNAI1, GNAI2, GNAI3, GNAO1, GNAS, GNAZ, GTF2I, HIVEP1, HNF4A, HNRNPA1, HNRNPA1L2, HNRNPA2B1, HNRNPA3, HNRNPAB, HNRNPD, HNRNPDL, HNRNPH2,
HSPA5, KLC4, MDM2, METTL1, MYC, NDN, PDIA6, PPP4R4, PRKCSH, PRKDC, PTGS1, PTGS2, RAD23B, RBL1, RCN1, RCN2, SDF4, SET, TFG, UBC, WARS1, XPNPEP1, XPO1

Gene set: NUCB1
nucleobindin 1. This gene encodes a member of a small calcium-binding EF-hand protein family. The encoded protein is thought to have a key role in Golgi calcium homeostasis and Ca(2+)-regulated signal transduction events. [provided by RefSeq, Jun 2010] (NCBI Entrez Gene Database, 4924)
Link: http://www.ncbi.nlm.nih.gov/gene/4924
